GO term: cardiolipin synthase (CMP-forming) activity
Species: Xenopus tropicalis
Database: Gene Ontology annotations
Description: Catalysis of the reaction: a CDP-1,2-diacyl-sn-glycerol + a 1,2-diacyl-sn-glycero-3-phospho-(1'-sn-glycerol) = a cardiolipin + CMP + H+.
Identifier: GO:0043337
Synonyms: CDP-diacylglycerol-phosphatidylglycerol phosphatidyltransferase activity
Parent terms: is a phosphatidyltransferase activity
Aspect: molecular function
Evidence codes: IBA biological aspect of ancestor; IEA electronic annotation

Genes annotated directly (1):
- crls1 (cardiolipin synthase 1): enables, IEA; IBA
